Organism: Homo sapiens
Source: BloodGen3 blood transcription modules
Method: co-expression across 16 blood transcriptome conditions

Genes (30):
- ECD (ecdysoneless cell cycle regulator)
- CDC14B (cell division cycle 14B)
- ANAPC7 (anaphase promoting complex subunit 7)
- TM2D3 (TM2 domain containing 3)
- RAE1 (ribonucleic acid export 1)
- MAT2B (methionine adenosyltransferase 2 non-catalytic beta subunit)
- LOC650761
- TRADD (TNFRSF1A associated via death domain)
- P2RX5 (purinergic receptor P2X 5)
- PPM1B (protein phosphatase, Mg2+/Mn2+ dependent 1B)
- LETMD1 (LETM1 domain containing 1)
- LOC648196
- CASD1 (CAS1 domain sialic acid O acetyltransferase 1)
- LCK (LCK proto-oncogene, Src family tyrosine kinase)
- RFC2 (replication factor C subunit 2)
- NSF (N-ethylmaleimide sensitive factor, vesicle fusing ATPase)
- BRWD1 (bromodomain and WD repeat domain containing 1)
- ADK (adenosine kinase)
- EVI2A (ecotropic viral integration site 2A)
- REV3L (REV3 like, DNA directed polymerase zeta catalytic subunit)
- FASTK (Fas activated serine/threonine kinase)
- RBM12 (RNA binding motif protein 12)
- SFXN1 (sideroflexin 1)
- LSM12 (LSM12 homolog)
- LOC649095
- MED27 (mediator complex subunit 27)
- SMAP1 (small ArfGAP 1)
- GTF2I (general transcription factor IIi)
- ALYREF (Aly/REF export factor)
- ABLIM1 (actin binding LIM protein 1)

Module: M16.73 Protein synthesis
Module aggregate: A25
